Cdc48p-Npl4p-Vms1p AAA ATPase complex
Schizosaccharomyces pombe, Gene Ontology annotations

A multiprotein ATPase complex involved in the release of polyubiquitinated proteins, including those damaged by oxidative stress, from the outer mitochondria membrane into the cytoplasm where they are presented to the proteasome for proteolysis, a process also referred to as mitochondria-associated degradation (MAD). In budding yeast, this complex includes Cdc48p, Npl4p and Vms1p.

Identifier: GO:0036266
Synonyms: Cdc48p-Npl4p-Vms1p complex; Vms1-Cdc48-Npl4 complex; Vms1p-Cdc48p-Npl4p complex
Parent terms: is a outer mitochondrial membrane protein complex
Aspect: cellular component
Evidence codes: ISO sequence orthology

Genes annotated directly (3):
- cdc48 (AAA family ATPase CDC48): part of, ISO
- npl4 (ubiquitin ligase complex subunit Npl4): part of, ISO
- vms1 (protein Vms1): part of, ISO
